GO term: gamma-secretase complex
Species: Dictyostelium discoideum
Database: Gene Ontology annotations
Description: A protein complex that has aspartic-type endopeptidase activity and contains a presenilin catalytic subunit (either PSEN1 or PSEN2), an APH1 subunit (multiple genes and splice variants exist), nicastrin (NCT), and presenilin enhancer (aka PEN-2 or Psenen), as the core complex. Variants of the complex with different subunit compositions differ in localization and specific substrates. Additionally, variants of the complex exist that contain a additional regulatory subunit as well as the four core subunits; known regulatory subunits include gamma-secretase-activating protein (aka gSAP), TMP1 (aka TMED10), and CD147 antigen (aka basigin). Gamma-secretase cleaves type I transmembrane protein substrates, including the cell surface receptor Notch and the amyloid-beta precursor protein.
Identifier: GO:0070765
Synonyms: presenilin complex
Parent terms: is a plasma membrane protein complex; is a catalytic complex
Aspect: cellular component
Evidence codes: IBA biological aspect of ancestor; IEA electronic annotation; IMP mutant phenotype

Genes annotated directly (5):
- aph1 (gamma-secretase subunit Aph-1): part of, IMP PMID:20699477; IBA
- psenen (gamma-secretase subunit): part of, IBA
- psenA (peptidase A22 family protein): part of, IMP PMID:20699477; IBA; IEA
- ncstn (gamma-secretase subunit): part of, IMP PMID:20699477
- psenB (peptidase A22 family protein): part of, IMP PMID:20699477; IBA; IEA
